Organism: Mus musculus
Source: miEAA, MNDR mature

microRNAs (59):
- mmu-miR-29b-3p
- mmu-miR-487b-3p
- mmu-miR-351-5p
- mmu-miR-143-5p
- mmu-miR-6406
- mmu-miR-486b-3p
- mmu-miR-376c-3p
- mmu-miR-872-3p
- mmu-miR-486a-3p
- mmu-miR-486a-5p
- mmu-miR-7075-3p
- mmu-miR-193a-3p
- mmu-miR-7083-5p
- mmu-miR-30a-5p
- mmu-miR-451a
- mmu-miR-3084-3p
- mmu-miR-22-3p
- mmu-miR-143-3p
- mmu-miR-34c-5p
- mmu-miR-146a-5p
- mmu-miR-376a-3p
- mmu-miR-136-5p
- mmu-miR-196b-3p
- mmu-miR-483-3p
- mmu-miR-486b-5p
- mmu-miR-369-5p
- mmu-miR-185-3p
- mmu-miR-3071-3p
- mmu-miR-379-5p
- mmu-miR-223-5p
- mmu-miR-127-3p
- mmu-miR-539-5p
- mmu-miR-322-5p
- mmu-miR-434-5p
- mmu-miR-3544-3p
- mmu-miR-411-5p
- mmu-miR-483-5p
- mmu-miR-133a-3p
- mmu-miR-144-3p
- mmu-miR-10b-5p
- mmu-miR-337-5p
- mmu-miR-148a-3p
- mmu-miR-3544-5p
- mmu-miR-434-3p
- mmu-miR-3071-5p
- mmu-miR-155-5p
- mmu-miR-615-5p
- mmu-miR-206-3p
- mmu-miR-337-3p
- mmu-miR-190a-5p
- mmu-miR-543-3p
- mmu-miR-485-3p
- mmu-miR-677-5p
- mmu-miR-203-3p
- mmu-miR-378a-3p
- mmu-miR-136-3p
- mmu-miR-215-5p
- mmu-miR-92b-3p
- mmu-miR-34a-5p

microRNA set: Sarcopenia
